Organism: Caenorhabditis elegans
Source: Gene Ontology annotations
Aspect: molecular function
Evidence codes: IBA biological aspect of ancestor; IDA direct assay; IEA electronic annotation

Genes annotated directly (2):
- glb-6 (Globin-like protein 6): enables, IDA PMID:20518498; IEA; IBA
- gcy-35 (Guanylate cyclase domain-containing protein;Soluble guanylate cyclase gcy-35): enables, IDA PMID:15220933

Genes annotated directly: enables, IEA; IBA (14):
glb-16, glb-19, glb-24, glb-25, glb-26, glb-27, glb-29, glb-3, glb-32, glb-34, glb-5, glb-7, glb-8, glb-9

Genes annotated directly: enables, IEA (21):
glb-20, glb-31, glb-33, glb-10, T19C4.5, glb-4, glb-14, glb-15, glb-23, glb-30, glb-18, glb-22, glb-17, glb-1, glb-2, glb-28, glb-11, B0361.4, glb-13, glb-21, glb-12

GO term: oxygen binding
Binding to oxygen (O2).
Identifier: GO:0019825
Parent terms: is a small molecule binding
